# EPI-1717-1 (PAK3)

Organism: Homo sapiens
Source: Harmonizome dataset NURSA Protein Complexes
Set type: protein complex
Association: protein-protein complex associations by identification of protein in complex recovered using IP-MS
Measurement: protein complex by immuno-precipitation followed by mass spectrometry

Genes (21):
CPD TUBA1C HSPA6 DSG1 LYZ IPO11 HSPA8 UBQLN1 TUBB6 TUBB2A TUBA3E TUBB UBQLN4 TUBB4B DARS1 TOP1 BPHL CRTC1 PRPF40A HSPB1 DCD
